# piperazine

Organism: Homo sapiens
Source: DSigDB
Evidence: PubChem bioassay activity

Targets (2):
- CYP19A1 (cytochrome P450 family 19 subfamily A member 1)
- ESR1 (estrogen receptor 1): Potency 67.9623 uM
